DGIdb Drug Targets 2026
Organism: Homo sapiens
Source: Harmonizome
Sets of proteins targeted by drugs by data aggregation

CYP19A1 (MPI-674)
ELANE (BAY-678)
P2RY12 (PRASUGREL BESYLATE)
KDM5A, KDM6B, KDM5B, KDM5C, KDM6A (GSK-J1)
OPN4, OPRM1 (DIPHENOXYLATE; A piperidinecarboxylate ester that is the ethyl ester of difenoxin. (Chemical Entities of Biological Interest Ontology, CHEBI_4639))
HSP90AA1, KDM4A (BUTOCONAZOLE NITRATE)
TSPO, GABRA1, GABRB1, GABRG2 (ZALEPLON; A pyrazolo[1,5-a]pyrimidine having a nitrile group at position 3 and a 3-(N-ethylacetamido)phenyl substituent at the 7-position. (Chemical Entities of Biological Interest Ontology, CHEBI_10102))
CDK6, CDK4 (BSJ-03-204)
PTH1R (TERIPARATIDE ACETATE)
ERBB4 (NEUREGULIN-3)
MRPL36, RPSA (SISOMICIN)
RXFP2 (A(10-24)INSL3)
TPP2 (PEPTIDE 4 [PMID: 18294843])
EIF2AK2 (INDIRUBIN DERIVATIVE E804)
FGG, FGA, FGB (FIBRINOGEN, HUMAN)
VDR (2MD)
NQO1 (BENZENE; A six-carbon aromatic annulene in which each carbon atom donates one of its two 2p electrons into a delocalised pi system. A toxic, flammable liquid byproduct of coal distillation, it is used as an industrial solvent. Benzene is a carcinogen that also damages bone marrow and the central nervous system. (Chemical Entities of Biological Interest Ontology, CHEBI_16716))
HTR3A, CYP2D6 (PALONOSETRON HYDROCHLORIDE)
NPY1R ([PRO34]NPY)
KDM4E (2-METHYLAMINOBENZOIC ACID METHYL ESTER)
G6PD (CARBASALATE CALCIUM)
GPR88 (RTI-13951-33)
IFNAR1 (IFN-Β)
YES1 (GSK-300014A)
CRHR1 ([125I]TYR0-CRF (HUMAN, RAT, MOUSE))
CD2, CD58 (ALEFACEPT)
GPR139, TH, ESR1, NFE2L2 (PHENYLALANINE)
MPO (E-101 SOLUTION)
NFE2L2 (PREGNENOLONE-16Α-CARBONITRILE)
MC1R (MS05)
